# negative regulation of interleukin-6 production (GO:0032715)

Organism: Mus musculus
Source: miEAA, GO Annotations indirect mature

microRNAs (112):
mmu-miR-466c-3p, mmu-let-7e-5p, mmu-miR-466p-3p, mmu-miR-466k, mmu-miR-5119, mmu-miR-92a-2-5p, mmu-miR-148a-3p, mmu-miR-466i-5p, mmu-miR-27a-3p, mmu-miR-466l-3p, mmu-miR-203-3p, mmu-miR-10a-5p, mmu-miR-182-5p, mmu-miR-1964-5p, mmu-miR-297c-5p, mmu-miR-17-5p, mmu-miR-130a-3p, mmu-miR-30e-5p, mmu-miR-296-3p, mmu-miR-511-5p, mmu-miR-541-5p, mmu-miR-126a-5p, mmu-miR-128-3p, mmu-miR-3097-3p, mmu-miR-210-3p,
mmu-miR-152-3p, mmu-miR-139-5p, mmu-miR-669m-5p, mmu-miR-1934-5p, mmu-miR-3110-5p, mmu-miR-466m-3p, mmu-miR-19b-3p, mmu-miR-717, mmu-miR-876-5p, mmu-miR-27a-5p, mmu-miR-292a-5p, mmu-miR-363-5p, mmu-miR-125b-5p, mmu-miR-448-3p, mmu-miR-466m-5p, mmu-miR-669k-3p, mmu-miR-7b-5p, mmu-miR-298-5p, mmu-miR-1933-3p, mmu-miR-466b-3p, mmu-miR-675-3p, mmu-miR-223-3p, mmu-miR-669j, mmu-miR-466l-5p, mmu-miR-873a-5p,
mmu-miR-155-5p, mmu-miR-466p-5p, mmu-miR-1b-5p, mmu-miR-466j, mmu-miR-467f, mmu-miR-3473a, mmu-miR-466d-5p, mmu-miR-5125, mmu-miR-672-3p, mmu-miR-882, mmu-miR-29b-3p, mmu-miR-185-5p, mmu-miR-290a-5p, mmu-miR-425-5p, mmu-miR-130b-3p, mmu-miR-709, mmu-miR-691, mmu-miR-351-5p, mmu-miR-1912-3p, mmu-miR-434-3p, mmu-miR-706, mmu-miR-301a-3p, mmu-miR-466h-5p, mmu-miR-669c-3p, mmu-miR-466e-5p,
mmu-miR-5135, mmu-miR-3092-3p, mmu-miR-669i, mmu-miR-669h-3p, mmu-miR-10b-5p, mmu-miR-875-3p, mmu-miR-1981-5p, mmu-miR-339-5p, mmu-miR-466f-3p, mmu-miR-324-3p, mmu-miR-297b-5p, mmu-miR-712-5p, mmu-miR-1967, mmu-miR-301b-3p, mmu-miR-3074-5p, mmu-miR-758-3p, mmu-miR-466o-3p, mmu-miR-19a-3p, mmu-miR-466n-5p, mmu-miR-696, mmu-miR-466a-5p, mmu-miR-1187, mmu-miR-136-5p, mmu-miR-1971, mmu-miR-297a-5p,
mmu-miR-1199-5p, mmu-miR-212-5p, mmu-miR-148b-3p, mmu-miR-181a-5p, mmu-let-7b-5p, mmu-miR-23a-3p, mmu-miR-3097-5p, mmu-miR-9-5p, mmu-miR-669f-3p, mmu-miR-129-5p, mmu-miR-149-5p, mmu-miR-466q
